PIN1 (peptidylprolyl cis/trans isomerase, NIMA-interacting 1)
Homo sapiens, ChEA3 tissue library, liver

Content: genes co-expressed with the factor in samples of this tissue

Co-expressed genes (300):
CLPP, ZNF428, TIMM13, NDUFA11, GADD45GIP1, TRAPPC5, MICOS13, C19orf25, ELOB, SSNA1, NDUFS8, OXLD1, LSM7, C19orf53, WDR18, NDUFA7, SCAND1, MRPS34, UBL7, ATP5F1D, MZT2A, RPP21, ACOT8, POLR2L, MRPL43,
TBCB, NHP2, NAA10, AURKAIP1, NDUFA13, NDUFS6, UBL5, POP7, ANAPC11, POLR2I, NT5C, UQCR11, FBXL15, CCDC124, COX5B, FDX2, MRPS24, SLC39A3, MZT2B, FAM174C, NAA38, TUSC2, TRMT112, METTL26, NDUFB2,
MRPS26, POLR2E, MRPL57, ANTKMT, EMC6, UQCC3, NCBP2AS2, ALKBH7, POLR2F, NDUFB7, BLOC1S1, NDUFB10, COMMD5, TMEM160, LAMTOR4, ROMO1, FAU, LAGE3, SELENOH, NME3, CHLSN, MPG, MRPL41, POLR2J, WDR83OS,
FIBP, PSMA7, TRAPPC6A, EIF3G, GUK1, MRPL4, NDUFA3, SF3B5, TSR3, HDDC3, CHMP2A, TIMM17B, RPS19BP1, CUTA, PTRH1, ZMAT5, BAD, NDUFA8, ARF5, EXOSC4, APRT, MRPS11, GPX4, ZDHHC12, PTRHD1,
CHCHD2, STX10, MVB12A, IDH3B, SNRNP25, COPS9, CHCHD5, CIAO2B, HIGD2A, DOHH, COX6A1, PGLS, PSMD9, NDUFS5, RPL26L1, UQCC2, MYDGF, LSM4, RNASEH2C, REX1BD, NDUFA12, SDHAF1, DNPH1, SMIM29, TRADD,
TIMM10, ABHD14A, DHPS, MEA1, USE1, PRELID1, RPLP1, THAP7, ALKBH4, DCTN3, SLIRP, BABAM1, MRPL55, SURF2, IDH3G, SNRPC, CYB561D2, ATP5MC2, PDCD5, MIEN1, MRPS18A, DUT, ATP5MF, UQCRQ, ZDHHC24,
NOSIP, NDUFA2, NUDT16L1, CCDC85B, MAF1, CINP, MRPL28, MRPL20, ELOF1, MRPL52, MRPL14, NDUFB4, NDUFB11, COX5A, RPL36, MRPL21, BOLA1, LSM10, NDUFB8, ADISSP, RPUSD3, MCAT, NUBP2, ANKRD39, ZNHIT2,
LSM2, ATP5IF1, MLST8, COX14, C1orf35, PSMG4, CUEDC2, SNRPF, RPS15, PPP1CA, MICOS10, CKLF, RNH1, RPP25L, PTGES2, PAXX, YIF1A, COMTD1, ATP5MC1, EMC4, NDUFS3, SAC3D1, CCDC107, ERI3, MRPL12,
AP2S1, RNF181, POP4, PFDN2, TIMM29, NDUFAF8, PPP4C, TMEM115, EIF3K, TIMM8B, ZNF580, PHPT1, PEX16, YDJC, CLTA, BACC1, SHARPIN, HSPBP1, DMAC1, KLHDC9, MRPL51, UQCR10, ATP5MJ, NDUFAB1, GEMIN7,
AIMP2, ETHE1, SRP14, BLOC1S3, ATP5MG, MRPL34, RBM42, NR1H2, NAXE, TPGS1, MRPS7, MALSU1, ANAPC15, ZNF524, ORMDL2, BRAT1, COPE, TBL3, RNASEK, SLC33A2, TAF10, ARL2, MRPL23, SNAPIN, POP5,
RAB4B, PLEKHJ1, FBXW9, IMP4, CISD3, EXOSC1, CDK5, FARSA, UQCC4, JOSD2, NEDD8, CCDC12, MRPS21, POLR3K, BANF1, TMEM223, NDUFC1, LRPAP1, NOL7, SMUG1, B3GAT3, C15orf61, PDF, PYM1, TMEM147,
NOP10, NTMT1, COA8, ISCA2, CNPY2, COX4I1, COX8A, VPS28, ELP6, AKR7A2, ATP6V1F, MED19, POLE4, PRADC1, SIVA1, PSMC3, SNRPG, TOMM5, UQCC5, MRPS16, RUVBL2, TMEM134, MCRS1, SEC61B, SGTA
